# GO0030532 small nuclear ribonucleoprotein complex

Organism: Mus musculus
Source: miEAA, miRWalk GO mature

microRNAs (2):
mmu-miR-340-5p, mmu-miR-541-5p
